restrictive dermopathy 1
Drosophila melanogaster, Alliance of Genome Resources disease annotations

A restrictive dermopathy that has material basis in homozygous or compound heterozygous mutation in the ZMPSTE24 gene on chromosome 1p34.

Identifier: DOID:0070369
Synonyms: lethal restrictive dermopathy 1; RSDM1
Parent terms: is a autosomal recessive disease; is a restrictive dermopathy
Evidence codes: IEA electronic annotation

Associated genes (4):
- CG7573 (uncharacterized protein): implicated via orthology, IEA based on ZMPSTE24 (Hsa)
- ste24a (prenyl protease type I): implicated via orthology, IEA based on ZMPSTE24 (Hsa)
- ste24b (ste24b prenyl protease type I): implicated via orthology, IEA based on ZMPSTE24 (Hsa)
- ste24c (ste24c prenyl protease type I): implicated via orthology, IEA based on ZMPSTE24 (Hsa)
